Organism: Saccharomyces cerevisiae
Source: YeastEnrichr library GO Cellular Component 2018
Set type: genes annotated to a Gene Ontology cellular component

Genes (82):
BFR2, BMS1, BUD21, BUD22, CBF5, CIC1, CMS1, DBP8, DIM1, DIP2, ECM16, EMG1, ENP1, ENP2, ESF2, HAS1, IMP3, IMP4, KRE33, KRI1, KRR1, MAK21, MPP10, MRD1, NAN1,
NOC2, NOC4, NOP1, NOP13, NOP14, NOP19, NOP56, NOP58, NOP6, NOP9, PNO1, PRP43, PWP2, RCL1, ROK1, RPP0, RPS0A, RPS11A, RPS11B, RPS13, RPS14A, RPS16A, RPS1A, RPS1B, RPS3,
RPS4A, RPS4B, RPS5, RPS6A, RPS7A, RPS8A, RPS8B, RPS9A, RPS9B, RRP12, RRP36, RRP5, RRP8, RRP9, SLX9, SOF1, SPB4, SQS1, TSR1, UTP10, UTP13, UTP15, UTP18, UTP20, UTP21,
UTP22, UTP30, UTP4, UTP6, UTP7, UTP8, UTP9

Gene set: 90S preribosome (GO:0030686)
